Organism: Homo sapiens
Source: Enrichr library Rummagene transcription factors
Set type: gene sets mined from supplementary tables of open-access papers
Resource: https://rummagene.com/

Genes (39):
- EIF4G3 (eukaryotic translation initiation factor 4 gamma 3)
- RPA1 (replication protein A1)
- ZNF76 (zinc finger protein 76)
- CACNG8 (calcium voltage-gated channel auxiliary subunit gamma 8)
- RSRC2 (arginine and serine rich coiled-coil 2)
- DNM2 (dynamin 2)
- MS4A7 (membrane spanning 4-domains A7)
- MRPL52 (mitochondrial ribosomal protein L52)
- SANBR (SANT and BTB domain regulator of CSR)
- UBE2L6 (ubiquitin conjugating enzyme E2 L6)
- MISP (mitotic spindle positioning)
- ALKBH3 (alkB homolog 3, alpha-ketoglutarate dependent dioxygenase)
- MED23 (mediator complex subunit 23)
- MRPS31 (mitochondrial ribosomal protein S31)
- BCKDK (branched chain keto acid dehydrogenase kinase)
- G3BP2 (G3BP stress granule assembly factor 2)
- STEAP1B (STEAP family member 1B)
- PTPRS (protein tyrosine phosphatase receptor type S)
- SHFL (shiftless antiviral inhibitor of ribosomal frameshifting)
- STEAP1 (STEAP family member 1)
- FCGBP (Fc gamma binding protein)
- PTGS2 (prostaglandin-endoperoxide synthase 2)
- SPSB3 (splA/ryanodine receptor domain and SOCS box containing 3)
- EXO5 (exonuclease 5)
- ARHGEF11 (Rho guanine nucleotide exchange factor 11)
- LPCAT3 (lysophosphatidylcholine acyltransferase 3)
- SELENOS (selenoprotein S)
- FOXC2 (forkhead box C2)
- TULP3 (TUB like protein 3)
- DEXI (Dexi homolog)
- LYPLA1 (lysophospholipase 1)
- MGAT3 (beta-1,4-mannosyl-glycoprotein 4-beta-N-acetylglucosaminyltransferase)
- SDHA (succinate dehydrogenase complex flavoprotein subunit A)
- MAP2K7 (mitogen-activated protein kinase kinase 7)
- BCAS2 (BCAS2 pre-mRNA processing factor)
- APOO (apolipoprotein O)
- CNOT8 (CCR4-NOT transcription complex subunit 8)
- MESP1 (mesoderm posterior bHLH transcription factor 1)
- FAM169A (family with sequence similarity 169 member A)

Gene list: PMC10243915-uxad037 Suppl Supplementary Table S1B-Table s3b.pdf-85-ZNF253 ZNF253
Study: PMC10243915
